GO term: mitochondrial large ribosomal subunit assembly
Species: Dictyostelium discoideum
Database: Gene Ontology annotations
Description: The aggregation, arrangement and bonding together of a set of components to form a mitochondrial large ribosomal subunit.
Identifier: GO:1902775
Synonyms: mitochondrial large ribosomal subunit formation
Parent terms: is a ribosomal large subunit assembly; part of mitochondrial ribosome assembly
Aspect: biological process
Evidence codes: IBA biological aspect of ancestor

Genes annotated directly (3):
- DDB_G0268990 (hypothetical protein): involved in, IBA
- DDB_G0293938 (hypothetical protein): involved in, IBA
- DDB_G0295715 (NOL1/NOP2/Sun family protein): involved in, IBA
